Transcription factor: Tcfl5 (transcription factor-like 5 (basic helix-loop-helix))
Species: Mus musculus
Database: TFLink, small-scale evidence

Targets (1):
- Tcfl5 (transcription factor-like 5 (basic helix-loop-helix)): inferred by curator [TRRUST]; PMID 29087512, 15585666; inferred by curator [TRRUST]; PMID 29087512, 15585666
